Organism: Mus musculus
Source: Enrichr library Azimuth 2023
Set type: marker genes of a cell type
Resource: https://azimuth.hubmapconsortium.org/

Genes (9):
- Cux2 (cut-like homeobox 2)
- Tafa1 (TAFA chemokine like family member 1)
- Gpc6 (glypican 6)
- Unc5d (unc-5 netrin receptor D)
- Slit3 (slit guidance ligand 3)
- Dscaml1 (DS cell adhesion molecule like 1)
- Ca10 (carbonic anhydrase 10)
- Lrrtm4 (leucine rich repeat transmembrane neuronal 4)
- Fstl4 (follistatin-like 4)

Set: Mouse Motor Cortex-subclass-Layer 2-3 Glutamatergic Neuron, Intratelencephalon-Projecting
